Organism: Homo sapiens
Source: ChEA3 tissue library, colon
Content: genes co-expressed with the factor in samples of this tissue

Co-expressed genes (300):
MC5R, SEPHS1P6, RP5-892F13.2, SYCE2, RP11-566K19.5, RP11-130L8.3, THUMPD3P1, CNOT6LP1, FOXO6, SNX25P1, OR6R2P, BANF1P3, FOXD3, BLZF2P, FCRLB, EEF1A1P31, RPL6P27, SHMT1P1, AC078899.1, H3-7, CTD-2158P22.1, RP11-270C12.3, GDF10, NPAS4, RP11-231C18.3,
ZNF728, SUMO4, SUGT1P1, TEX101, NF1P9, RPS7P11, C19orf44, KCNA2, RPS7P1, GPX1P2, SLC2A3P4, CTC-359D24.3, NPM1P29, SOX15, RNASE10, CTD-2554C21.1, GNAQP1, STON1-GTF2A1L, RSL24D1P1, RP11-446E9.1, RPL21, LVRN, MICE, TUBE1, KCNAB1,
VXN, PCDHB10, FAM120A2P, AL049829.1, AC002310.11, SSR4P1, FAM27E3, TSSK3, BRD7P4, THAP8, KCND1, RP11-51L5.7, RP11-61N20.3, EEF1A1P6, SETP5, KLHL26, RPS10P3, PTPRVP, ADAMTS17, TMEM86A, TRO, GTF2IRD2P1, LIPT2, CROCCP3, SRL,
BLTP3A, TRIM58, C8orf58, RP11-488C13.1, RPL23A, SNHG33, TCEANC, CUX2, ADAMTS8, EMC3-AS1, NOP58, SYNGR3, RPL13AP25, CSDC2, RP11-15J10.1, RP11-492D6.3, C10orf143, ANKRD33B, PEAK3, ZNF449, RPL21P122, RP11-473P24.2, RP11-308D16.2, CAND2, FRMPD1,
GOLGA8J, PRKCE, RP11-795F19.5, LURAP1, SETDB1, DOK6, OLFM2, TCAM1P, RP1-313L4.4, ZNF274, NOP56, RP11-701H24.9, RPL7P21, RBMX, OSR2, AGAP1, RANBP1, RBMY2HP, CDC5L, UBAP2, SPMIP8, ZNF699, IHO1, MAP3K14, FSD2,
CD200R1, NUDT17, KLF15, DKC1, DLG2, ANO2, RP11-89K11.1, CSKMT, HOXA1, RPL32P3, LRRC42, LCE3A, RP1-81D8.6, RP11-373F14.1, OR5BQ1P, RP11-17E15.1, ATP6V0CP2, RP1-20N18.10, KCTD7, RP11-557C9.3, AC127391.3, TRAPPC2P7, AC006033.22, CTD-2533K21.1, MED13P1,
RP11-164O23.5, CTD-2197M16.1, RP5-1114G22.1, RP11-5C23.4, RP11-529A4.10, RP11-157F24.1, MTHFD2P2, RP11-118G23.4, RP11-586K12.5, RP1-73A14.2, RP11-810F22.1, AC009161.1, CTD-2537L20.1, RP11-561G1.3, RP3-433G13.1, RP11-107P7.2, RP11-478L17.1, RP11-536P16.8, RP11-598F17.2, RP3-380C13.2, AB019438.66, AC004866.1, AC005042.1, AC005176.1, AC005176.3,
AC006133.3, AC006499.9, AC007274.5, AC007322.5, AC008622.1, AC008641.1, AC009121.1, AC010154.2, AC010518.3, AC011380.1, AC012363.1, AC015818.6, AC016734.1, AC018902.1, AC022210.1, AC023274.4, AC026449.1, AC055866.1, AC063956.1, AC063956.2, AC069157.1, AC069499.1, AC073130.2, AC097463.2, AC098784.1,
AC104581.1, AC105009.1, AC137675.1, AF196972.10, AL049872.1, AL135842.1, AL138751.1, AL158839.1, AL162426.1, AL356135.1, AP000350.8, AP001888.1, BTG4P1, CDY12P, CDY13P, CDY15P, CDY8P, CH17-184J24.2, CH17-184J24.3, CH17-184J24.4, CH17-184J24.5, CH17-220P3.1, CH17-220P3.2, CH17-220P3.3, CH17-223I5.7,
CR759815.1, CR847794.1, CT476828.1, CT476828.10, CT476828.12, CT476828.13, CT476828.14, CT476828.15, CT476828.16, CT476828.17, CT476828.18, CT476828.19, CT476828.2, CT476828.23, CT476828.24, CT476828.25, CT476828.3, CT476828.4, CT476828.6, CT476828.7, CT476828.8, CT476828.9, CTA-125H2.3, CTD-2057D4.2, CTD-2151L9.2,
CTD-2194M22.1, CTD-2526L21.2, CTD-3093M3.1, CYP3A137P, CYP3A54P, DEFB105B, DEFB113, DNAJC19P2, FAM90A22, GNG5P1, GPM6BP1, GPM6BP2, GPM6BP3, GU182338.2, GU182339.6, GU182343.5, GU182351.11, GU182354.3, GU182358.3, HLA-DQB3, HLA-N, HPRT1P3, HSFY7P, HSFY8P, IGHD1-1,
IGHD1-14, IGHD1-20, IGHD1-26, IGHD1-7, IGHD1OR15-1A, IGHD1OR15-1B, IGHD2-21, IGHD2OR15-2A, IGHD2OR15-2B, IGHD3OR15-3A, IGHD3OR15-3B, IGHD4-11, IGHD4-17, IGHD4-23, IGHD4-4, IGHD4OR15-4A, IGHD4OR15-4B, IGHD5-12, IGHD5-18, IGHD5-24, IGHD5-5, IGHD5OR15-5A, IGHD5OR15-5B, IGHD6-13, IGHD6-19

Transcription factor: HOXB4 (homeobox B4)
